# L-methionine cycle

Organism: Homo sapiens
Source: Gene Ontology annotations
Aspect: biological process
Evidence codes: IBA biological aspect of ancestor; IDA direct assay; IEA electronic annotation; IMP mutant phenotype; ISS sequence or structural similarity

A cyclic series of interconversions involving S-adenosyl-L-homocysteine, L-homocysteine, L-methionine and S-adenosyl-L-methionine (SAM). Couples utilization of the methyl group of SAM with recycling of the homocysteinyl group and regeneration of L-methionine.

Genes annotated directly (10):
- ADI1 (acireductone dioxygenase 1): involved in, IDA PMID:15938715; IEA; IBA
- AHCY (adenosylhomocysteinase): involved in, IBA
- AHCYL1 (adenosylhomocysteinase like 1): involved in, IBA
- MRI1 (methylthioribose-1-phosphate isomerase 1): involved in, IMP PMID:19620624; IBA; IEA
- GNMT (glycine N-methyltransferase): involved in, IDA PMID:15340920; IEA
- ENOPH1 (enolase-phosphatase 1): involved in, IDA PMID:15843022; IEA; IBA
- MTRR (5-methyltetrahydrofolate-homocysteine methyltransferase reductase): involved in, ISS PMID:17369066
- MTAP (methylthioadenosine phosphorylase): involved in, IBA; IEA
- APIP (APAF1 interacting protein): involved in, IMP PMID:22837397; IMP PMID:23285211; IEA; IBA
- AHCYL2 (adenosylhomocysteinase like 2): involved in, IBA

Identifier: GO:0033353
Synonyms: activated methyl cycle; S-adenosylmethionine cycle; SAM cycle
Parent terms: is a L-methionine metabolic process; is a modified amino acid metabolic process; is a purine ribonucleoside metabolic process; is a S-adenosylmethionine metabolic process; is a homocysteine metabolic process
